Macule
Homo sapiens, Human Phenotype Ontology gene annotations

A flat, distinct, discolored area of skin less than 1 cm wide that does not involve any change in the thickness or texture of the skin.

Identifier: HP:0012733
Synonyms: Flat, discolored area of skin; Flat, discoloured area of skin
Parent terms: is a Localized skin lesion
Child terms with annotated genes: Hypermelanotic macule (208); Hyperpigmented/hypopigmented macules (5); Hypopigmented macule (23); Erythematous macule (4)

Genes with this phenotype in their diseases (67):
- DKC1 (dyskerin pseudouridine synthase 1): Dyskeratosis congenita (ORPHA:1775, very frequent)
- RERE (arginine-glutamic acid dipeptide repeats): 1p36 deletion syndrome (ORPHA:1606, occasional)
- KIT (KIT proto-oncogene, receptor tyrosine kinase): Cutaneous mastocytoma (ORPHA:79455, frequent); Piebaldism (ORPHA:2884, frequent)
- HLA-DQB1 (major histocompatibility complex, class II, DQ beta 1): Bullous pemphigoid (ORPHA:703, very frequent)
- GGCX (gamma-glutamyl carboxylase): body skin hyperlaxity due to vitamin K-dependent coagulation factor deficiency (OMIM:610842, 1/1)
- GJB4 (gap junction protein beta 4): Erythrokeratodermia variabilis (ORPHA:317, very frequent)
- SKI (SKI proto-oncogene): 1p36 deletion syndrome (ORPHA:1606, occasional)
- DDB2 (damage specific DNA binding protein 2): Xeroderma pigmentosum (ORPHA:910, frequent)
- MMP23B (matrix metallopeptidase 23B): 1p36 deletion syndrome (ORPHA:1606, occasional)
- GJB3 (gap junction protein beta 3): Erythrokeratodermia variabilis (ORPHA:317, very frequent)
- PRDM16 (PR/SET domain 16): 1p36 deletion syndrome (ORPHA:1606, occasional)
- NF1 (neurofibromin 1): Neurofibromatosis type 1 due to NF1 mutation or intragenic deletion (ORPHA:363700, very rare)
- ATP2A2 (ATPase sarcoplasmic/endoplasmic reticulum Ca2+ transporting 2): Darier disease (ORPHA:218, occasional)
- CASZ1 (castor zinc finger 1): 1p36 deletion syndrome (ORPHA:1606, occasional)
- KCNAB2 (potassium voltage-gated channel subfamily A regulatory beta subunit 2): 1p36 deletion syndrome (ORPHA:1606, occasional)
- KDSR (3-ketodihydrosphingosine reductase): Erythrokeratodermia variabilis (ORPHA:317, very frequent)
- ERCC3 (ERCC excision repair 3, TFIIH core complex helicase subunit): Xeroderma pigmentosum (ORPHA:910, frequent)
- ABCB6 (ATP binding cassette subfamily B member 6 (LAN blood group)): Dyschromatosis universalis hereditaria (ORPHA:241, very frequent)
- ADAR (adenosine deaminase RNA specific): Dyschromatosis symmetrica hereditaria (ORPHA:41, very frequent)
- TERC (telomerase RNA component): Dyskeratosis congenita (ORPHA:1775, very frequent)
- WRAP53 (WD repeat containing antisense to TP53): Dyskeratosis congenita (ORPHA:1775, very frequent)
- TINF2 (TERF1 interacting nuclear factor 2): Dyskeratosis congenita (ORPHA:1775, very frequent)
- RTEL1 (regulator of telomere elongation helicase 1): Dyskeratosis congenita (ORPHA:1775, very frequent)
- GABRD (gamma-aminobutyric acid type A receptor subunit delta): 1p36 deletion syndrome (ORPHA:1606, occasional)
- KDM6B (lysine demethylase 6B): neurodevelopmental disorder with coarse facies and mild distal skeletal abnormalities (OMIM:618505, 2/2)
- GNAS (GNAS complex locus): Progressive osseous heteroplasia (ORPHA:2762, occasional)
- TYMS (thymidylate synthetase): Dyskeratosis congenita (ORPHA:1775, very frequent)
- SPEN (spen family transcriptional repressor): 1p36 deletion syndrome (ORPHA:1606, occasional)
- CTC1 (CST telomere replication complex component 1): Dyskeratosis congenita (ORPHA:1775, very frequent)
- NOP10 (NOP10 ribonucleoprotein): Dyskeratosis congenita (ORPHA:1775, very frequent)
- SMARCAL1 (SNF2 related chromatin remodeling annealing helicase 1): Schimke immuno-osseous dysplasia (OMIM:242900, 1/1)
- TSC1 (TSC complex subunit 1): Lymphangioleiomyomatosis (ORPHA:538, occasional)
- XPA (XPA, DNA damage recognition and repair factor): Xeroderma pigmentosum (ORPHA:910, frequent)
- ADAM10 (ADAM metallopeptidase domain 10): reticulate acropigmentation of Kitamura (OMIM:615537, 9/9)
- NCF1 (neutrophil cytosolic factor 1): Chronic granulomatous disease (ORPHA:379, very frequent)
- TNFRSF1A (TNF receptor superfamily member 1A): Tumor necrosis factor receptor 1 associated periodic syndrome (ORPHA:32960, very frequent)
- CSTA (cystatin A): Acral peeling skin syndrome (ORPHA:263534, occasional)
- PDPN (podoplanin): 1p36 deletion syndrome (ORPHA:1606, occasional)
- PARN (poly(A)-specific ribonuclease): Dyskeratosis congenita (ORPHA:1775, very frequent)
- STK11 (serine/threonine kinase 11): Peutz-Jeghers syndrome (ORPHA:2869, very frequent)
- NPM1 (nucleophosmin 1): Dyskeratosis congenita (ORPHA:1775, very frequent)
- TERT (telomerase reverse transcriptase): Dyskeratosis congenita (ORPHA:1775, very frequent)
- TGM5 (transglutaminase 5): Acral peeling skin syndrome (ORPHA:263534, occasional)
- IKZF1 (IKAROS family zinc finger 1): Stevens-Johnson syndrome (ORPHA:36426, very frequent)
- ERCC4 (ERCC excision repair 4, endonuclease catalytic subunit): Xeroderma pigmentosum (ORPHA:910, frequent)
- NCF2 (neutrophil cytosolic factor 2): Chronic granulomatous disease (ORPHA:379, very frequent)
- USB1 (U6 snRNA biogenesis phosphodiesterase 1): Dyskeratosis congenita (ORPHA:1775, very frequent)
- SNAI2 (snail family transcriptional repressor 2): Piebaldism (ORPHA:2884, frequent)
- ELOVL4 (ELOVL fatty acid elongase 4): Spinocerebellar ataxia type 34 (ORPHA:1955, very frequent)
- UBE4B (ubiquitination factor E4B): 1p36 deletion syndrome (ORPHA:1606, occasional)
- NHP2 (NHP2 ribonucleoprotein): Dyskeratosis congenita (ORPHA:1775, very frequent)
- PTEN (phosphatase and tensin homolog): Cowden syndrome (ORPHA:201, very frequent)
- CYBC1 (cytochrome b-245 chaperone 1): Chronic granulomatous disease (ORPHA:379, very frequent)
- HLA-DRB1 (major histocompatibility complex, class II, DR beta 1): Bullous pemphigoid (ORPHA:703, very frequent)
- GJA1 (gap junction protein alpha 1): Erythrokeratodermia variabilis (ORPHA:317, very frequent)
- LUZP1 (leucine zipper protein 1): 1p36 deletion syndrome (ORPHA:1606, occasional)
- CYBB (cytochrome b-245 beta chain): Chronic granulomatous disease (ORPHA:379, very frequent)
- NCF4 (neutrophil cytosolic factor 4): Chronic granulomatous disease (ORPHA:379, very frequent)
- HSPG2 (heparan sulfate proteoglycan 2): 1p36 deletion syndrome (ORPHA:1606, occasional)
- ERCC2 (ERCC excision repair 2, TFIIH core complex helicase subunit): Xeroderma pigmentosum (ORPHA:910, frequent)
- CYBA (cytochrome b-245 alpha chain): Chronic granulomatous disease (ORPHA:379, very frequent)
- TSC2 (TSC complex subunit 2): Lymphangioleiomyomatosis (ORPHA:538, occasional)
- HLA-B (major histocompatibility complex, class I, B): Stevens-Johnson syndrome (ORPHA:36426, very frequent)
- ACD (ACD shelterin complex subunit and telomerase recruitment factor): Dyskeratosis congenita (ORPHA:1775, very frequent)
- ERCC5 (ERCC excision repair 5, endonuclease): Xeroderma pigmentosum (ORPHA:910, frequent)
- XPC (XPC complex subunit, DNA damage recognition and repair factor): Xeroderma pigmentosum (ORPHA:910, frequent)
- PRKCZ (protein kinase C zeta): 1p36 deletion syndrome (ORPHA:1606, occasional)

Further genes annotated to more specific terms (175):
TNFRSF1B, POGLUT1, KRT5, POLE, PSENEN, GINS3, FAAP100, REV3L, MED12, RFX7, VHL, ATM, IGF2, SET, MSH2, ST3GAL5, MSH6, PHIP, TP53RK, COPB1, DDX11, MAP2K1, GLB1, SLF2, PDE11A,
CEP57, RFWD3, MAX, NRAS, FANCE, TAF4, FANCD2, BUB1, BRCA1, PTPN11, SH3PXD2B, CAPRIN1, PPP1CB, CRNKL1, YWHAZ, NAV3, PLXND1, MTOR, MAPK1, TP63, SMARCA2, HMGA2, MMP2, ANKLE2, ABCC9,
FANCL, RAD51, KRT14, SLC9A1, FANCG, IL7, GNA11, MLH1, BRIP1, UBR5, IL6, FANCB, CIB1, CDKN1B, ERCC8, PALB2, SLX4, MDGA2, UBAP2L, SPRED1, LZTR1, BUB1B, ERCC1, DSTYK, TWIST2,
CTLA4, ARL6IP6, IGF1, CDK4, AKT1, UBR1, ACTB, TMC6, H4C5, SASH1, SPECC1L, MAN1B1, GNB2, WASF1, RAF1, WBP11, CHD8, OSBPL2, HEPACAM, KMT2D, NBN, CWC27, FANCM, ESCO2, GTF2H4,
DNAJC21, DOT1L, MEN1, STEAP3, RAD51C, PIGN, NONO, SKIC3, FGFR3, RBBP8, CBL, PLAG1, BUB3, ACP5, SHOC2, TOP3A, RET, FANCF, KITLG, KDM6A, SOX10, PRKCD, TMEM127, DPP9, ERCC6,
XRCC2, ANAPC1, COL17A1, FANCA, UBE2T, KDM5C, PLEC, CDKN2B, IFNG, PRKAR1A, BPTF, FANCC, SMARCAD1, ENPP1, EP300, PIK3CA, ZMPSTE24, PCNT, LRRC7, TRIP13, LMNA, PORCN, NDC1, DHX30, CDKN1C,
IRF1, CLCN7, GPNMB, CD28, SKIC2, INSR, SVBP, MAD2L2, IDUA, KIF1B, POFUT1, MAP2K2, GNAQ, PMS2, GeneID:105259599, TMC8, TOMM7, NF2, BRCA2, BRAF, BLM, CACHD1, CREBBP, KRAS, FANCI
